Organism: Saccharomyces cerevisiae S288C
Source: Gene Ontology annotations
Aspect: cellular component
Evidence codes: IDA direct assay

Genes annotated directly (10):
- TIF5 (translation initiation factor eIF5): part of, IDA PMID:11018020; IDA PMID:15838098
- NIP1 (translation initiation factor eIF3 core subunit c): part of, IDA PMID:11018020; IDA PMID:15838098
- GCD11 (translation initiation factor eIF2 subunit gamma): part of, IDA PMID:11018020; IDA PMID:15838098
- RPG1 (translation initiation factor eIF3 core subunit a): part of, IDA PMID:15838098
- TIF34 (translation initiation factor eIF3 subunit i): part of, IDA PMID:11018020; IDA PMID:15838098
- PRT1 (translation initiation factor eIF3 core subunit b): part of, IDA PMID:11018020; IDA PMID:15838098
- SUI2 (translation initiation factor eIF2 subunit alpha): part of, IDA PMID:11018020; IDA PMID:15838098
- SUI1 (translation initiation factor eIF1): part of, IDA PMID:11018020; IDA PMID:15838098
- SUI3 (translation initiation factor eIF2 subunit beta): part of, IDA PMID:11018020; IDA PMID:15838098
- TIF35 (translation initiation factor eIF3 core subunit g): part of, IDA PMID:15838098

GO term: multi-eIF complex
A multifactor complex composed of multiple translation initiation factors and the initiatior tRNAiMet, which is ready to bind to the small (40S) ribosome to form the 43S preinitiation complex. In S. cerevisiae, this complex is composed of eIF1, eIF2, eIF3, and eIF5.
Identifier: GO:0043614
Synonyms: multifactor translation initiation factor (eIF) complex
Parent terms: is a ribonucleoprotein complex; part of cytoplasm
